Organism: Mus musculus
Source: Enrichr library WikiPathways 2016
Set type: genes taking part in a curated pathway
Resource: http://www.wikipathways.org/index.php/Download_Pathways

Genes (36):
- Apaf1 (apoptotic peptidase activating factor 1)
- Arhgdib (Rho, GDP dissociation inhibitor beta)
- Bcl2 (B cell leukemia/lymphoma 2)
- Casp3 (caspase 3)
- Casp6 (caspase 6)
- Casp7 (caspase 7)
- Casp8 (caspase 8)
- Casp9 (caspase 9)
- Cflar (CASP8 and FADD-like apoptosis regulator)
- Daxx (Fas death domain-associated protein)
- Dffa (DNA fragmentation factor, alpha subunit)
- Dffb (DNA fragmentation factor, beta subunit)
- Fadd (Fas associated via death domain)
- Faf1 (Fas-associated factor 1)
- Fasl (Fas ligand)
- Fas (Fas cell surface death receptor)
- Hspb1 (heat shock protein family B (small) member 1)
- Il1a (interleukin 1 alpha)
- Jun (Jun proto-oncogene, AP-1 transcription factor subunit)
- Lmna (lamin A)
- Lmnb1 (lamin B1)
- Lmnb2 (lamin B2)
- Map2k4 (mitogen-activated protein kinase kinase 4)
- Map3k1 (mitogen-activated protein kinase kinase kinase 1)
- Mapk8 (mitogen-activated protein kinase 8)
- Mapkapk2 (MAP kinase-activated protein kinase 2)
- Mapkapk3 (mitogen-activated protein kinase-activated protein kinase 3)
- Pak2 (p21 (RAC1) activated kinase 2)
- Parp1 (poly (ADP-ribose) polymerase family, member 1)
- Pak1 (p21 (RAC1) activated kinase 1)
- Prkdc (protein kinase, DNA activated, catalytic polypeptide)
- Ptpn13 (protein tyrosine phosphatase, non-receptor type 13)
- Rb1 (RB transcriptional corepressor 1)
- Ripk2 (receptor (TNFRSF)-interacting serine-threonine kinase 2)
- Sptan1 (spectrin alpha, non-erythrocytic 1)
- Tnf (tumor necrosis factor)

Set: FAS pathway and Stress induction of HSP regulation Mus musculus WP571
